# CCUGGAG

Organism: Mus musculus
Source: miEAA, miRBase Seed family mature

microRNAs (1):
mmu-miR-6950-5p
